OSRC2_KIDNEY
Homo sapiens, Harmonizome dataset CCLE Cell Line Proteomics

Renal Clear Cell Carcinoma cell line (Cancer Cell Line Encyclopedia)

Link: https://depmap.org/portal/cell_line/OSRC2_KIDNEY
Set type: cell line
Association: gene-cell line associations by differential expression of genes across cell lines
Measurement: protein expression by mass spectrometry

Genes (328):
THG1L, WDR45, ELF4, CRBN, ZNF3, TRPM4, ALKBH2, ATP8A1, CTU2, STK36, FYRD1, GRSF1, GSK3B, METTL16, ARF6, ZBTB3, MATR3, FBXO7, MAP3K11, ITGB6, COL3A1, PTBP1, AAMDC, SLC27A3, ATP5MJ,
NEMP1, RIOK3, RBFA, HAX1, DPF2, SERPINB8, DPYSL2, LAGE3, IFT88, HELZ2, LATS1, PLEKHO2, RCHY1, ZNF148, MRPL40, TAF2, PAN2, ZNF146, NRG1, GET1, PAK1IP1, CCDC167, GMPS, RCC2, MYH2,
LIPT2, ATP5PF, H3C1, TMEM186, HNRNPR, LSM2, TRIM9, PCCB, CTNNBIP1, BSPRY, RNPC3, PRSS8, FMN1, OTUD7A, CALM2, MYO1B, DIDO1, ZDHHC6, CCAR2, PTGR2, CBX6, AMOTL1, SLFN5, EXPH5, PPT1,
RNF20, RSBN1L, GTF2H3, SLIRP, ADD1, NKTR, TASP1, ABCB6, MED17, PGAM1, STXBP5, ITIH4, RPL9, TRMT61B, WRN, TTPAL, TEAD3, DDX52, IFT38, GOLGA2, U2SURP, FBXO5, CHTOP, IRAK1, COL17A1,
AGFG2, FGGY, SFR1, PLEC, IFRD1, MRPL58, TMEM94, LNX2, HDHD3, TRABD, MICALL2, PRORP, LRRFIP1, DNPEP, PDE3B, TRAPPC6B, SMURF2, ERI3, HCRTR1, SETD1A, MRPS23, C19orf12, RAB23, MTBP, DNPH1,
SENP5, STX18, E2F5, PEX16, IARS1, TBL1XR1, PPM1E, MLLT10, CNBP, CPLX1, HLA-DPA1, NONO, FBRS, LRP8, TRO, GNAO1, ZFPM1, SFXN5, KIF18B, MTFR2, RPP14, RHEBP1, IFT140, DUSP11, SET,
NUBP1, PSMD2, CLK2, IDE, STRIP1, GPC1, CLIP1, MLXIP, ANXA13, TCP11L1, CNN3, RABIF, SIVA1, WDR59, RIN1, CCDC71L, LAMP1, FIP1L1, PHLDB3, THBD, SNRPF, OSBP, NGRN, DESI1, HEXA,
EIF2S3, ROR2, WDR35, SNCB, PAIP2, TPM2, EIF2B1, RFC2, MTRFR, MED23, VWA8, ATP5MF-PTCD1, CMC2, PRIM2, RPL18A, SYS1, MRM3, RAB3IP, ORC5, RPL7, STMN4, TEFM, BUB1, SSR1, FCGRT,
PPA1, CENPC, MAT2A, EXOSC4, SKIC8, NDUFB9, COL6A3, L3MBTL2, GSN, CDCA2, PRDX6, RBM19, PARS2, PTRH1, CPNE2, HDAC2, ABLIM1, BIRC5, SF3B4, TMOD3, LGALS9, EIF4A2, CISD3, TACSTD2, MRPS12,
TOMM40L, KLF10, QSOX1, EARS2, BTAF1, BCCIP, CIP2A, SON, LIN52, PTMA, TPM3, EEF1B2, MT2A, ATP23, KIAA0513, GTF2F2, PIK3CA, ITGA1, CRADD, GPR108, ALG5, SLC25A40, PWP1, ELOF1, ZNF516,
ATP5F1B, SMNDC1, EIF4G2, CFAP97, COL4A5, SLCO3A1, NKRF, LSAMP, GAK, TRIM33, HNRNPAB, TRAPPC4, GPRC5C, CSNK1G1, SRI, URB2, NKX2-1, POLA1, ATAD5, MYO5A, RPS28, NECTIN3, PRPSAP1, BARD1, HCFC1,
GALNT6, DCBLD2, ZNF385A, MAP3K5, LCMT1, RASAL1, AMFR, PPIC, SOD2, HEMK2, SLPI, DDX19B, CHCHD3, PCK2, DEPDC1B, TP53INP2, SLC41A3, TSC2, TBC1D5, AK1, JAM3, GALNT14, PI4KAP2, NDUFAF2, POLR1E,
MTFR1L, ATRX, USO1, TRIP11, SDHAF4, HBS1L, NDUFA11, ZWILCH, ALKBH1, MRPS25, SF3A2, TMPO, SENP1, SDHAF3, RPS10, TMEM115, C5orf15, TMF1, NSUN2, LYSMD2, RBM28, SLX9, NUDT12, MAD2L1, ZNF143,
MRE11, LSM8, TBC1D23
